Organism: Mus musculus (genes given as human orthologs)
Source: Harmonizome dataset MGI Mouse Phenotype Associations 2023
Set type: phenotype
Association: gene-phenotype associations from phenotyping studies of knockout mice
Measurement: association by various assays depending on phenotype

Genes (7):
- IP6K2 (inositol hexakisphosphate kinase 2)
- PMAIP1 (phorbol-12-myristate-13-acetate-induced protein 1)
- CDKN1A (cyclin dependent kinase inhibitor 1A)
- CHEK2 (checkpoint kinase 2)
- MDM2 (MDM2 proto-oncogene)
- MDM4 (MDM4 regulator of p53)
- TP53 (tumor protein p53)

Set: decreased mortality induced by ionizing radiation
reduced sensitivity to lethal doses of ionizing radiation such as ultraviolet light, X-rays, or gamma rays (Mammalian Phenotype Ontology, MP_0003010)
